# regulation of pH

Organism: Caenorhabditis elegans
Source: Gene Ontology annotations
Aspect: biological process
Evidence codes: IEA electronic annotation; IGI genetic interaction; IMP mutant phenotype

Any process involved in the maintenance of an internal equilibrium of hydrogen ions, thereby modulating the internal pH, within an organism or cell.

Genes annotated directly (2):
- pept-1 (Peptide transporter family 1): involved in, IGI with nhx-2 PMID:12939266
- nhx-2 (Na(+)/H(+) exchanger protein 2): involved in, IGI with pept-1 PMID:12939266; IMP PMID:12939266; IEA

Genes annotated directly: involved in, IEA (6):
pbo-4, nhx-9, nhx-6, nhx-5, nhx-1, nhx-3

Further genes annotated to more specific terms (25):
- snpn-1 (SNAPIN protein homolog)
- vha-20 (Renin receptor-like C-terminal transmembrane spanning segment domain-containing protein)
- vha-12 (V-type proton ATPase subunit B 1)
- gphr-2 (Golgi pH regulator)
- vha-6 (V-type proton ATPase 116 kDa subunit a 3)
- vha-19 (V-type proton ATPase subunit S1)
- cln-3.2 (Battenin)
- vha-13 (V-type proton ATPase catalytic subunit A)
- vha-2 (V-type proton ATPase 16 kDa proteolipid subunit c 3)
- rab-14 (Ras-related protein Rab-14)
- vha-5 (V-type proton ATPase 116 kDa subunit a 2)
- spe-5 (V-type proton ATPase subunit B 2)
- vha-15 (putative V-type proton ATPase subunit H 2)
- F02E9.1 (Vacuolar ATPase assembly protein VMA22)
- vha-9 (putative V-type proton ATPase subunit F)
- vha-14 (V-type proton ATPase subunit D)
- ril-2 (RNAi-Induced Longevity)
- abts-1 (Anion exchange protein)
- vha-1 (V-type proton ATPase 16 kDa proteolipid subunit c 1)
- cln-3.1 (Battenin)
- vha-7 (V-type proton ATPase 116 kDa subunit a 4)
- vha-18 (putative V-type proton ATPase subunit H 1)
- unc-32 (V-type proton ATPase 116 kDa subunit a 1)
- gphr-1 (Golgi pH regulator)
- vha-16 (V-type proton ATPase subunit)

Identifier: GO:0006885
Synonyms: hydrogen ion homeostasis
Parent terms: is a monoatomic cation homeostasis; is a biological regulation
Child terms with annotated genes: regulation of intracellular pH (32)
